# FOXO3 (forkhead box O3)

Organism: Homo sapiens
Source: ChEA3 tissue library, heart
Content: genes co-expressed with the factor in samples of this tissue

Co-expressed genes (300):
EFR3A ZNFX1 PCNX1 NCOA1 SAMD8 TGFBR3 H6PD GOLGA3 GK5 ZBTB16 KLHL36 DPYSL2 USF3 ESYT2 TRPS1 PDE12 EXOC8 VPS13B NFE2L2 PDZD8 FOXO1 AHNAK AFF1 PPARA MAN1A1
UBE4A PURA ZZEF1 HDAC4 SNTB2 RALGAPA1 GAREM1 NCOA2 CDK5RAP2 RBSN ATP9A ARFGEF2 SPAG9 DDX6 ELK4 ZNF264 LRCH3 ECPAS RNASEL RASAL2 ELF1 LAMA2 TRIM38 RB1CC1 VCPIP1
OTULIN ASH1L LRRC58 USP38 AHCTF1 PEX26 KIF16B BICRAL FBXL3 SMARCA2 MAP3K2 MIDEAS FBXL20 GIGYF2 ZC3H12C PPARG FNIP1 CEP104 HOOK3 SEC22C MIA3 RBMS3 NID1 INSR SNX19
SPRY1 BORCS5 JMY AKAP11 XIAP SPG11 HECTD1 TMEM192 DHX36 SETD7 TEP1 FHIP2A PDE7B ABCA6 AGO3 MYCBP2 ZNF394 RSPH3 RSBN1L SOAT1 SHPRH SH3D19 ARNT BICD2 KANK2
KLHDC10 PLPP3 PHC3 MTAP SAR1B XPNPEP3 SOS1 AHR PTPRG JADE2 EBF1 ZHX3 FHIP1A PDE8A ZNF507 ZNF619 BCL2L13 CCDC66 MLLT6 PIK3CA KIF1B RALGAPA2 ZNF585B TCP11L2 IFNAR1
SH3BP2 SOCS5 MKLN1 EPS8 SLC35F6 PSEN1 RREB1 ITPR1 VPS35L KCTD18 DNAJC3 RPS6KA2 LRRC57 ACER2 FAM120C ARHGAP21 ZNF808 CACUL1 INVS PTPDC1 NUFIP2 ANKLE2 TRMT10B NFIA CEP350
ICA1L INPP4A NF2 TBC1D24 TMCC1 RBL2 C19orf12 TACC1 HIPK2 SLC35F5 ZBTB25 ANK3 SECISBP2L FBXL18 LATS1 DCTN4 TSHZ1 NPHP3 WDR73 PI4KB TNRC6A FCHO2 CRCP ZYG11B TCEANC2
PCNX4 FOXN2 FAM120A PAG1 CHMP1B TNRC6B GDAP2 SOCS7 CPED1 DYRK1A CHST3 AGFG1 TOB2 RORA C7 LGALS8 TMOD2 CDK13 POLR2M SPIDR VAPB GATAD1 CPM TMED8 CAPN7
PIK3R4 ZNF37A ASXL2 ATXN1 AP4S1 UGGT1 DPP8 MBNL2 NR2C2 TGFBR2 SUPT6H FBXO34 TMEM154 REV3L RAB22A CCDC186 MAOA STEAP2 ATG14 TBCCD1 SNED1 PLEKHM1P1 ARMC8 NUP98 UBN2
RUFY3 VPS13D UNC80 HIPK1 PEX13 PCDHGA11 SIK2 RFFL DHX8 FBXO42 RETREG3 HIVEP2 STK3 CAMSAP2 JAK1 ITCH PDS5A CYREN ARHGEF6 MSL2 ZCCHC8 SLC33A1 BCL2 TMEM33 GHR
EGLN1 CRK FNDC3B SZT2 BRD10 TMEM41B CLN5 ARFGEF1 ZNF791 ABCA5 MLANA RNF168 DCUN1D3 ZNF506 GCFC2 ATRN TRAPPC10 ACOX1 SNX1 ZBTB3 SETX NAPG ZHX1 FGD4 SPRED1
KMT2E HCFC2 SMC5 APPL1 RAB33B CCDC50 IBA57 EHBP1L1 ATP11B PARP14 RNF180 CSTF2T KRIT1 SLC49A4 MTG2 TRIM68 CRYBG1 MTMR9 COG3 STK17B ZXDC ALDH1L1 DDX59 GLIPR1L2 MTFMT
